# G06330RB

Organism: Homo sapiens
Source: Harmonizome dataset GlyGen Glycosylated Proteins
Set type: glycan
Association: protein-ligand (chemical) associations curated from protein association studies
Measurement: association by literature curation

Genes (17):
- PLAT (plasminogen activator, tissue type)
- PLAU (plasminogen activator, urokinase)
- WFDC2 (WAP four-disulfide core domain 2)
- PTGDS (prostaglandin D2 synthase)
- LAIR1 (leukocyte associated immunoglobulin like receptor 1)
- CD59 (CD59 molecule (CD59 blood group))
- PIK3IP1 (phosphoinositide-3-kinase interacting protein 1)
- LOX (lysyl oxidase)
- ROBO4 (roundabout guidance receptor 4)
- UMOD (uromodulin)
- SERPINA1 (serpin family A member 1)
- CD44 (CD44 molecule (IN blood group))
- APOD (apolipoprotein D)
- MDN1 (midasin AAA ATPase 1)
- VWF (von Willebrand factor)
- AHSG (alpha 2-HS glycoprotein)
- EPO (erythropoietin)

Link: https://glygen.org/glycan/G06330RB
